microRNA set: NAD+-histone H3S10 serine ADP-ribosyltransferase activity (GO:0140817)
Species: Mus musculus
Database: miEAA, GO Annotations indirect mature

microRNAs (1):
mmu-miR-7a-5p
